# NONMMUG006368

Organism: Mus musculus
Source: miEAA, NPInter mature

microRNAs (2):
mmu-miR-376c-3p, mmu-miR-378a-3p
